Organism: Mus musculus
Source: miEAA, GO Annotations indirect mature

microRNAs (2):
- mmu-miR-124-3p
- mmu-miR-140-5p

microRNA set: threonine racemase activity (GO:0018114)
